detection of muramyl dipeptide (GO:0032498)
Homo sapiens, miEAA, GO Annotations indirect mature

microRNAs (7):
- hsa-miR-320a-3p
- hsa-miR-10a-5p
- hsa-miR-122-5p
- hsa-miR-320c
- hsa-miR-320b
- hsa-miR-192-5p
- hsa-miR-215-5p
